# AZD1305

Organism: Homo sapiens
Source: DGIdb

Targets (6):
- CACNA1C (calcium voltage-gated channel subunit alpha1 C): blocker; ChEMBL
- CACNA1D (calcium voltage-gated channel subunit alpha1 D): blocker; ChEMBL
- CACNA1F (calcium voltage-gated channel subunit alpha1 F): blocker; ChEMBL
- CACNA1S (calcium voltage-gated channel subunit alpha1 S): blocker; ChEMBL
- KCNH2 (potassium voltage-gated channel subfamily H member 2): blocker; ChEMBL
- SCN5A (sodium voltage-gated channel alpha subunit 5): blocker; ChEMBL
